protein propionyltransferase activity
Canis lupus familiaris, Gene Ontology annotations

Catalysis of the reaction: propionyl-CoA + lysine in peptide = CoA + N-propionyl-lysine-peptide.

Identifier: GO:0061920
Parent terms: is a acyltransferase activity, transferring groups other than amino-acyl groups
Aspect: molecular function
Evidence codes: IEA electronic annotation

Genes annotated directly (2):
- EP300 (E1A binding protein p300): enables, IEA
- KAT8 (lysine acetyltransferase 8): enables, IEA
